microRNA set: kinesin complex
Species: Homo sapiens
Database: miEAA, miRPathDB GO Cellular component mature

microRNAs (5):
- hsa-miR-100-5p
- hsa-miR-1914-3p
- hsa-miR-4468
- hsa-miR-5194
- hsa-miR-6738-5p
